I BAND
Homo sapiens, Enrichr library COMPARTMENTS Curated 2025

Set type: proteins located in a subcellular compartment
Resource: https://compartments.jensenlab.org/Search

Genes (97):
- SCN1A (sodium voltage-gated channel alpha subunit 1)
- DNAJB4 (DnaJ heat shock protein family (Hsp40) member B4)
- RYR2 (ryanodine receptor 2)
- NOS1AP (nitric oxide synthase 1 adaptor protein)
- ACTN3 (actinin alpha 3)
- SCN8A (sodium voltage-gated channel alpha subunit 8)
- BIN1 (bridging integrator 1)
- FHL2 (four and a half LIM domains 2)
- BMP10 (bone morphogenetic protein 10)
- PPP2R5A (protein phosphatase 2 regulatory subunit B'alpha)
- SYNC (syncoilin, intermediate filament protein)
- PDLIM3 (PDZ and LIM domain 3)
- PPP1R12B (protein phosphatase 1 regulatory subunit 12B)
- LOC112694756 (uncharaterized LOC112694756)
- FMNL3 (formin like 3)
- PALLD (palladin, cytoskeletal associated protein)
- FKBP1B (FKBP prolyl isomerase 1B)
- MYPN (myopalladin)
- ACTN2 (actinin alpha 2)
- PDLIM4 (PDZ and LIM domain 4)
- PKN1 (protein kinase N1)
- TTR (transthyretin)
- PDLIM2 (PDZ and LIM domain 2)
- ACTC1 (actin alpha cardiac muscle 1)
- FLNA (filamin A)
- FHL5 (four and a half LIM domains 5)
- DNAJB6 (DnaJ heat shock protein family (Hsp40) member B6)
- CACNA1D (calcium voltage-gated channel subunit alpha1 D)
- ANK2 (ankyrin 2)
- CSRP3 (cysteine and glycine rich protein 3)
- DST (dystonin)
- MYZAP (myocardial zonula adherens protein)
- PDLIM7 (PDZ and LIM domain 7)
- DES (desmin)
- MYOT (myotilin)
- SYNPO (synaptopodin)
- PCNX4 (pecanex 4)
- SORBS2 (sorbin and SH3 domain containing 2)
- CFL2 (cofilin 2)
- TCAP (titin-cap)
- CACNA1C (calcium voltage-gated channel subunit alpha1 C)
- FLNB (filamin B)
- SCN5A (sodium voltage-gated channel alpha subunit 5)
- OBSL1 (obscurin like cytoskeletal adaptor 1)
- SYNPO2 (synaptopodin 2)
- CASQ1 (calsequestrin 1)
- NEBL (nebulette)
- FKBP1A (FKBP prolyl isomerase 1A)
- LDB3 (LIM domain binding 3)
- DMD (dystrophin)
- TRIM63 (tripartite motif containing 63)
- PDLIM1 (PDZ and LIM domain 1)
- OBSCN (obscurin, cytoskeletal calmodulin and titin-interacting RhoGEF)
- MYL3 (myosin light chain 3)
- PDLIM5 (PDZ and LIM domain 5)
- SLC8A1 (solute carrier family 8 member A1)
- SYNE2 (spectrin repeat containing nuclear envelope protein 2)
- PRICKLE4 (prickle planar cell polarity protein 4)
- CSRP2 (cysteine and glycine rich protein 2)
- POLR2M (RNA polymerase II subunit M)
- IGFN1 (immunoglobulin like and fibronectin type III domain containing 1)
- ACTN4 (actinin alpha 4)
- MYOZ2 (myozenin 2)
- CACNA1S (calcium voltage-gated channel subunit alpha1 S)
- MYOZ1 (myozenin 1)
- RYR1 (ryanodine receptor 1)
- ATP2B4 (ATPase plasma membrane Ca2+ transporting 4)
- CSRP1 (cysteine and glycine rich protein 1)
- NEXN (nexilin F-actin binding protein)
- PARVB (parvin beta)
- KY (kyphoscoliosis peptidase)
- ITGB1BP2 (integrin subunit beta 1 binding protein 2)
- SRI (sorcin)
- ANK3 (ankyrin 3)
- GGPS1 (geranylgeranyl diphosphate synthase 1)
- NOL6 (nucleolar protein 6)
- KCNE1 (potassium voltage-gated channel subfamily E regulatory subunit 1)
- PPP1R12A (protein phosphatase 1 regulatory subunit 12A)
- KLHL40 (kelch like family member 40)
- SCN3B (sodium voltage-gated channel beta subunit 3)
- SLC4A1 (solute carrier family 4 member 1 (Diego blood group))
- CASQ2 (calsequestrin 2)
- ANKRD1 (ankyrin repeat domain 1)
- NEB (nebulin)
- ACTN1 (actinin alpha 1)
- CAPN3 (calpain 3)
- MYOZ3 (myozenin 3)
- PDE4B (phosphodiesterase 4B)
- KCNN2 (potassium calcium-activated channel subfamily N member 2)
- RTN2 (reticulon 2)
- RYR3 (ryanodine receptor 3)
- STUB1 (STIP1 homology and U-box containing protein 1)
- HRC (histidine rich calcium binding protein)
- ATP2A1 (ATPase sarcoplasmic/endoplasmic reticulum Ca2+ transporting 1)
- SYNPO2L (synaptopodin 2 like)
- ASB2 (ankyrin repeat and SOCS box containing 2)
- UNC13D (unc-13 homolog D)
